Organism: Danio rerio
Source: Gene Ontology annotations
Aspect: biological process
Evidence codes: IBA biological aspect of ancestor; IEA electronic annotation; IMP mutant phenotype; ISS sequence or structural similarity

Genes annotated directly (5):
- sirt2 (sirtuin 2 (silent mating type information regulation 2, homolog) 2 (S. cerevisiae)): involved in, ISS
- ap3d1 (adaptor related protein complex 3 subunit delta 1): acts upstream of or within, IMP PMID:35816398
- mtor (mechanistic target of rapamycin kinase): involved in, IEA
- cptp (ceramide-1-phosphate transfer protein): involved in, ISS
- hs1bp3 (HCLS1 binding protein 3): acts upstream of or within, IMP PMID:28004827

Genes annotated directly: involved in, IBA (5):
- dapl1b.1 (death associated protein like 1b, tendem duplicate 1)
- rragcb (Ras-related GTP binding Cb)
- rragd (ras-related GTP binding D)
- tpt1 (tumor protein, translationally-controlled 1)
- dap (death associated protein)

Further genes annotated to more specific terms (6):
smcr8b, phf23a, phf23b, tmem39a, usp30, rubcn

GO term: negative regulation of autophagy
Any process that stops, prevents, or reduces the frequency, rate or extent of autophagy. Autophagy is the process in which cells digest parts of their own cytoplasm.
Identifier: GO:0010507
Parent terms: is a negative regulation of catabolic process; is a regulation of autophagy
Regulates: negatively regulates autophagy
Child terms with annotated genes: negative regulation of macroautophagy (6); negative regulation of autophagy of mitochondrion (1)
